Organism: Homo sapiens
Source: Harmonizome dataset InterPro Predicted Protein Domain Annotations
Set type: protein domain
Association: protein-protein domain associations by sequence similarity to domain signatures
Measurement: association by computational motif search

Genes (16):
- ALDH3A1 (aldehyde dehydrogenase 3 family member A1)
- ALDH3B2 (aldehyde dehydrogenase 3 family member B2)
- ALDH2 (aldehyde dehydrogenase 2 family member)
- ALDH1A2 (aldehyde dehydrogenase 1 family member A2)
- ALDH5A1 (aldehyde dehydrogenase 5 family member A1)
- ALDH3B1 (aldehyde dehydrogenase 3 family member B1)
- ALDH1L1 (aldehyde dehydrogenase 1 family member L1)
- ALDH3A2 (aldehyde dehydrogenase 3 family member A2)
- ALDH4A1 (aldehyde dehydrogenase 4 family member A1)
- ALDH6A1 (aldehyde dehydrogenase 6 family member A1)
- ALDH1A3 (aldehyde dehydrogenase 1 family member A3)
- ALDH1B1 (aldehyde dehydrogenase 1 family member B1)
- ALDH1L2 (aldehyde dehydrogenase 1 family member L2)
- ALDH9A1 (aldehyde dehydrogenase 9 family member A1)
- ALDH1A1 (aldehyde dehydrogenase 1 family member A1)
- ALDH8A1 (aldehyde dehydrogenase 8 family member A1)

Gene set: Aldehyde dehydrogenase, cysteine active site
Link: https://www.ebi.ac.uk/interpro/entry/IPR016160
